# LINC02742

Organism: Homo sapiens
Source: Enrichr library lncHUB lncRNA Co-Expression
Set type: genes whose expression correlates most with the named gene across public RNA-seq samples
Resource: https://amp.pharm.mssm.edu/lnchub/

Genes (100):
- KCTD8 (potassium channel tetramerization domain containing 8)
- EHBP1 (EH domain binding protein 1)
- SSU72L6 (SSU72 like 6)
- RTL1 (retrotransposon Gag like 1)
- CALU (calumenin)
- PRAMEF1 (PRAME family member 1)
- MCFD2 (multiple coagulation factor deficiency 2, ER cargo receptor complex subunit)
- HAS1 (hyaluronan synthase 1)
- PHC2 (polyhomeotic homolog 2)
- PRAMEF12 (PRAME family member 12)
- PLOD2 (procollagen-lysine,2-oxoglutarate 5-dioxygenase 2)
- PRAMEF20 (PRAME family member 20)
- CHI3L1 (chitinase 3 like 1)
- RASSF8 (Ras association domain family member 8)
- SLC16A3 (solute carrier family 16 member 3)
- TRIM43B (tripartite motif containing 43B)
- ITGA3 (integrin subunit alpha 3)
- SYTL5 (synaptotagmin like 5)
- PHLDA1 (pleckstrin homology like domain family A member 1)
- FGF5 (fibroblast growth factor 5)
- VEGFC (vascular endothelial growth factor C)
- SPOCD1 (SPOC domain containing 1)
- TMEM244 (transmembrane protein 244)
- CPA4 (carboxypeptidase A4)
- SEMA3A (semaphorin 3A)
- FAM3C (FAM3 metabolism regulating signaling molecule C)
- TNFRSF10B (TNF receptor superfamily member 10b)
- SLC5A3 (solute carrier family 5 member 3)
- BDKRB1 (bradykinin receptor B1)
- PROCR (protein C receptor)
- RFPL4A (ret finger protein like 4A)
- SPRED3 (sprouty related EVH1 domain containing 3)
- TNFRSF12A (TNF receptor superfamily member 12A)
- MOSMO (modulator of smoothened)
- TAAR5 (trace amine associated receptor 5)
- MT2A (metallothionein 2A)
- ASPH (aspartate beta-hydroxylase)
- PRAMEF14 (PRAME family member 14)
- MAGEB18 (MAGE family member B18)
- LCTL (lactase like)
- PRAMEF6 (PRAME family member 6)
- TMEM158 (transmembrane protein 158)
- CRB2 (crumbs cell polarity complex component 2)
- FOSL1 (FOS like 1, AP-1 transcription factor subunit)
- TRIM64 (tripartite motif containing 64)
- GFPT2 (glutamine--fructose-6-phosphate transaminase 2)
- SLC12A8 (solute carrier family 12 member 8)
- MAP1LC3B (microtubule associated protein 1 light chain 3 beta)
- BDNF (brain derived neurotrophic factor)
- RGS17 (regulator of G protein signaling 17)
- DPY19L1 (dpy-19 like C-mannosyltransferase 1)
- SERPINE2 (serpin family E member 2)
- SLC20A1 (solute carrier family 20 member 1)
- LETM2 (leucine zipper and EF-hand containing transmembrane protein 2)
- TOR1A (torsin family 1 member A)
- TEX48 (testis expressed 48)
- PRAMEF2 (PRAME family member 2)
- TAF11L14 (TATA-box binding protein associated factor 11 like 14)
- DNAH5 (dynein axonemal heavy chain 5)
- GALNT9 (polypeptide N-acetylgalactosaminyltransferase 9)
- PTGIS (prostaglandin I2 synthase)
- TAF11L12 (TATA-box binding protein associated factor 11 like 12)
- STK17A (serine/threonine kinase 17a)
- TRIM64C (tripartite motif containing 64C)
- LIMK1 (LIM domain kinase 1)
- OR51B2 (olfactory receptor family 51 subfamily B member 2)
- LRAT (lecithin retinol acyltransferase)
- GAP43 (growth associated protein 43)
- RFPL4AL1 (ret finger protein like 4A like 1)
- RSPRY1 (ring finger and SPRY domain containing 1)
- HRH1 (histamine receptor H1)
- MSANTD3 (Myb/SANT DNA binding domain containing 3)
- STC1 (stanniocalcin 1)
- OR8G5 (olfactory receptor family 8 subfamily G member 5)
- TNFRSF1A (TNF receptor superfamily member 1A)
- CALB2 (calbindin 2)
- ADAM9 (ADAM metallopeptidase domain 9)
- AXL (AXL receptor tyrosine kinase)
- PLA2G5 (phospholipase A2 group V)
- GCNA (germ cell nuclear acidic peptidase)
- TMEM225 (transmembrane protein 225)
- PRAMEF13 (PRAME family member 13)
- BCAP29 (B cell receptor associated protein 29)
- SLC35G4 (solute carrier family 35 member G4)
- PXN (paxillin)
- ZSCAN4 (zinc finger and SCAN domain containing 4)
- DCBLD1 (discoidin, CUB and LCCL domain containing 1)
- HEG1 (heart development protein with EGF like domains 1)
- MAGEC2 (MAGE family member C2)
- SLAMF9 (SLAM family member 9)
- IKBIP (IKBKB interacting protein)
- CNIH3 (cornichon family AMPA receptor auxiliary protein 3)
- TRIM64B (tripartite motif containing 64B)
- EFEMP1 (EGF-like fibulin extracellular matrix protein 1)
- PLAUR (plasminogen activator, urokinase receptor)
- PGM1 (phosphoglucomutase 1)
- NT5E (5'-nucleotidase ecto)
- OR10A6 (olfactory receptor family 10 subfamily A member 6 (gene/pseudogene))
- FEZ2 (fasciculation and elongation protein zeta 2)
- DCBLD2 (discoidin, CUB and LCCL domain containing 2)
